cranial skeletal system development
Homo sapiens, Gene Ontology annotations

The process whose specific outcome is the progression of a cranial skeletal system over time, from its formation to the mature structure. The cranial skeletal system is the skeletal subdivision of the head, and includes the skull (cranium plus mandible), pharyngeal and/or hyoid apparatus.

Identifier: GO:1904888
Parent terms: is a animal gross anatomical part developmental process
Child terms with annotated genes: embryonic cranial skeleton morphogenesis (15); craniofacial suture morphogenesis (9)
Aspect: biological process
Evidence codes: IEA electronic annotation; IMP mutant phenotype; ISS sequence or structural similarity

Genes annotated directly (4):
- CEP55 (centrosomal protein 55): involved in, IMP PMID:28264986
- COLEC10 (collectin subfamily member 10): involved in, IMP PMID:28301481
- RIC1 (RIC1 partner of RAB6A GEF complex): involved in, IMP PMID:31932796
- TGFB2 (transforming growth factor beta 2): involved in, ISS; IEA

Genes annotated directly: involved in, IEA (9):
- CHRD (chordin)
- CTNNB1 (catenin beta 1)
- EDNRA (endothelin receptor type A)
- FGFR2 (fibroblast growth factor receptor 2)
- FOXE1 (forkhead box E1)
- GNA11 (G protein subunit alpha 11)
- NOG (noggin)
- SH3PXD2B (SH3 and PX domains 2B)
- ZIC3 (Zic family zinc finger 3)

Further genes annotated to more specific terms (22):
- DCANP1 (dendritic cell associated nuclear protein 1)
- EIF4A3 (eukaryotic translation initiation factor 4A3)
- FREM1 (FRAS1 related extracellular matrix 1)
- HOXA1 (homeobox A1)
- IRX5 (iroquois homeobox 5)
- LHX1 (LIM homeobox 1)
- MEGF8 (multiple EGF like domains 8)
- MSX2 (msh homeobox 2)
- MTHFD1 (methylenetetrahydrofolate dehydrogenase, cyclohydrolase and formyltetrahydrofolate synthetase 1)
- MTHFD1L (methylenetetrahydrofolate dehydrogenase (NADP+ dependent) 1 like)
- NEUROG1 (neurogenin 1)
- NIPBL (NIPBL cohesin loading factor)
- PDGFRA (platelet derived growth factor receptor alpha)
- RAB23 (RAB23, member RAS oncogene family)
- SIX1 (SIX homeobox 1)
- TBX1 (T-box transcription factor 1)
- TFAP2A (transcription factor AP-2 alpha)
- TGFB1 (transforming growth factor beta 1)
- TGFBR1 (transforming growth factor beta receptor 1)
- TGFBR2 (transforming growth factor beta receptor 2)
- TIFAB (TIFA inhibitor)
- TWIST1 (twist family bHLH transcription factor 1)
